Organism: Mus musculus
Source: TransmiR v3, ChIP-seq

Level 1: binding at a predicted promoter (1):
mmu-mir-101c

Transcription factor: Nelfcd (negative elongation factor complex member C/D, Th1l)
